microRNA: hsa-miR-133b
Species: Homo sapiens
Database: miRecords validated targets

Validated targets (4):
- KLF15 (KLF transcription factor 15): PMID 19720047
- PITX3 (paired like homeodomain 3): PMID 17761882
- PKM (pyruvate kinase M1/2): PMID 18464261
- PTBP2 (polypyrimidine tract binding protein 2): PMID 17210790
